# RP11-304L19.11

Organism: Homo sapiens
Source: miEAA, NPInter mature

microRNAs (12):
hsa-miR-143-3p hsa-miR-18a-3p hsa-miR-18b-5p hsa-miR-217-5p hsa-miR-22-3p hsa-miR-31-5p hsa-miR-367-3p hsa-miR-371a-3p hsa-miR-4735-5p hsa-miR-4770 hsa-miR-6088 hsa-miR-6884-5p
